Transcription factor: MLXIP (MLX interacting protein)
Species: Homo sapiens
Database: ChEA3 tissue library, lung
Content: genes co-expressed with the factor in samples of this tissue

Co-expressed genes (300):
ULK1, PKD1P1, HECTD4, LENG8, NCOR2, KSR1, EP400, MAVS, CMIP, KMT2D, BIRC7, VIL1, SRRM2, GIGYF1, FSCN2, MYO15B, MYO18A, TM4SF20, POGZ, LAMA5, SETD1B, HSPG2, PIK3C2B, MICAL3, RP11-958N24.1,
RAB11FIP3, CCDC57, DAPK1, ZMIZ2, FSTL3, MLLT6, UGT1A6, CARD14, PITPNM2, GSE1, CICP14, TMEM94, TEKTIP1, EME2, SHANK2, SARM1, FBRSL1, NSUN5P1, EPS8L2, NPIPA1, MZF1, SLC26A1, CELSR3, RP11-35N6.6, NHERF4,
PKD1, PLXNB1, ZNF592, TMEM184A, F13B, COL4A4, PACS2, CIDEC, MBD6, PDXK, DENND11, IGF1R, HERC2P2, GUCA2B, KMT2B, SLC5A11, CRYBG2, HERC2P9, TSC2, BAAT, CLMN, USH1C, TMPRSS9, INF2, RP11-958N24.2,
HCN3, ALPI, UNC13D, PILRB, TPCN1, GGT8P, AGRN, ART1, PRR12, CUX2, CPSF7, DNHD1, NBEAL2, PACS1, MAPK8IP3, DOT1L, KIFC2, COBL, F7, MPRIP, HERC2, CHD3, MAFK, MGRN1, CEP170B,
PHKA2, ARHGAP32, DACT2, PRMT2IP, CNOT12, SHISA7, PRRC2B, TNS3, PDZK1, SRL, MCF2L, VTN, CYTH2, NMNAT2, HNRNPUL2, PTPRF, EFNA2, BCL9L, RERE, TRIM31, MYB, GRAMD1A, GUCA2A, GRIPAP1, HCN2,
CELSR1, CIC, DDX1, HSPB1, NUMA1, KANSL3, VGLL4, LRRC37A2, SRCAP, KANSL1, PLEKHA7, WASH5P, MAMDC4, MAN2C1, SPDYE14, ARID1A, CHRNB2, MAT1A, ENTPD2, AP2A2, NKAIN4, TNRC18, TSKU, AC138969.4, SEC16A,
STAG3L5P, CRIPAK, RP11-206L10.2, OR2I1, MINK1, SYNPO, NPIPB5, SH2B1, MYCN, OBSCN, SF1, AHSA2P, RP5-1187M17.10, FUS, RNF43, ENOSF1, ERICH4, BICRA, RIMBP2, PNPLA7, TUBGCP6, SLC34A3, TRAK1, GGT1, HTT,
NPIPB4, MROH1, ARHGAP33, ADAMTS10, NPIPB3, GAK, GGT4P, TTLL3, RNF44, AFF1, SMARCC2, AGAP1, UBN2, PHETA1, SEMA6C, PLEKHG3, ADCY6, SNORC, GOLGA8A, ACIN1, FLVCR1, CSNK1D, PIEZO1, ZNF444, PKD1P6,
REPIN1, GOLGA6L9, MEGF8, TNK2, DOCK6, STAT6, MAST2, ENGASE, RTN4RL2, CDC42BPG, TOM1L2, SPACA4, GPT, RP11-1212A22.1, NFAT5, HNF4A, ANXA4, SPTBN4, ZZEF1, GAS2, NPEPPS, UNK, TRPV1, AKT2, ABR,
AOPEP, ARHGEF10L, MRTFA, BAHCC1, SUPT6H, GOLGA8B, CREBBP, SLC23A1, SPDYE16, RBPMS, PTPRJ, MAN2A2, NINL, NBAS, MUC12, AL589743.1, C3P1, HDAC7, CDH23, CELF3, RHCG, SLC22A23, SIPA1L3, GOLGA6L5P, SKOR1,
C11orf86, PPIP5K1, MYRF, KLHDC7A, OR51G2, ADGRL1, ANKMY1, CUEDC1, RSPO4, TBC1D8, SETD5, SLC25A29, DGKD, MRTFB, PTPRT, GLIS3, SMG7, MFSD12, CNOT3, CTNND1, KIF12, DNM1, TEP1, NEB, TP73,
DSCAML1, DNMT3A, PARP6, POLR2J3, GTF2IP20, SLC22A5, LTBP3, PCNX3, NCOA6, ALS2CL, CDC42BPB, SYNE2, RNF207, PLEKHM1P1, STAG3, IFT140, SLC35E2B, CELSR2, HAVCR1, CBFA2T3, MMP24, CDKN1C, VWA7, RNF213, TRRAP
